# compounds

Organism: Homo sapiens
Source: Harmonizome dataset GeneRIF Biological Term Annotations
Set type: biological term
Association: gene-biological term associations from literature-supported statements describing functions of genes
Measurement: association by literature curation

Genes (216):
ABCB1, ABCB11, ABCC1, ABCC2, ABCC3, ABCG2, ACHE, ACVR1, ADAM17, AKR1B1, AKR1B10, AKT1, ALB, ALCAM, AOX1, APOBEC3G, APOH, APP, ASIC1, ATF6, ATM, ATN1, ATP5ME, ATR, BAX,
BCHE, BCL2, BIRC2, BIRC3, BMP2, CAMK2B, CASP3, CCNC, CD4, CD80, CDKN1A, CDKN1B, CFTR, CHEK1, CHRFAM7A, CHRM1, CHRM4, CHRNA4, CHRNB2, CHUK, CLCN1, CLDN1, CNR1, CNR2, COL4A4,
CPSF4, CSF1R, CXCR4, CYB5B, CYB5R3, CYP19A1, CYP1A1, CYP1A2, CYP1B1, CYP21A2, CYP27B1, CYP2A13, CYP2B6, CYP2C19, CYP2C9, CYP2D6, CYP2E1, CYP3A4, CYP3A5, CYP46A1, CYP4F8, DCLRE1C, DCXR, EFEMP1, EFNB2,
EGLN3, EIF4A1, ELAVL1, EPHB4, ERCC1, ESR1, ESR2, ETS1, FCN1, FDPS, FEN1, FLT3, GABRA1, GABRA2, GABRA5, GABRB1, GABRB2, GABRG2, GABRR1, GCLC, GLP1R, GLRA1, GPER1, GPR35, GPR55,
GSTT1, HDC, HEXIM1, HIF1A, HRH4, HSD11B1, HSPD1, IDH2, IGF1R, IHH, IKBKB, IL16, IL1B, IL6, KCNH1, KEAP1, KIR2DS1, KIT, KLRK1, KNG1, KRAS, LGALS7, LIF, LRRK2, LTBP2,
MAP2K6, MAPK14, MAPT, MCOLN2, MDM2, MDM4, MIA, MIR21, MLH1, MMP14, MMP2, MMP9, MTARC1, MTARC2, MTOR, MYC, MYCN, NAALAD2, NAT2, NFE2L2, NFKB1, NKX3-1, NOS2, NOS3, NR1I2,
NR5A2, ODC1, OPRM1, ORAI3, P2RX7, PANX1, PARP1, PAWR, PEBP1, PGK1, PIK3C2A, PIM1, PIM2, PIM3, PINK1, PLD1, PON1, PRKN, PRNP, PRPF31, PTGES, PTGS2, RAB3A, RARA, RCOR1,
RELA, RPS6KA3, RRM1, SELENOW, SERPINE1, SHC1, SLC22A1, SLC22A2, SLC25A20, SLC31A1, SLC47A1, SLC47A2, SLC6A3, SMN1, SMN2, SNCA, SORL1, SPAST, STAT3, SULT1A1, SULT1A3, SULT2B1, TAS2R38, TAS2R43, TLR7,
TLR8, TNFSF10, TP53, TRPA1, TRPM8, TRPV1, TTR, TXNRD1, TYMS, UCHL1, UGT1A1, WNT2B, WRN, WT1, XIAP, XPO1
